Organism: Homo sapiens
Source: Harmonizome dataset DisGeNET Gene-Disease Associations
Set type: disease
Association: gene-disease associations curated from genetic association studies
Measurement: genetic association by data aggregation from genome-wide association and other genetic association studies

Genes (19):
- CEP120 (centrosomal protein 120)
- CRMP1 (collapsin response mediator protein 1)
- DYNC2H1 (dynein cytoplasmic 2 heavy chain 1)
- DYNC2I1 (dynein 2 intermediate chain 1)
- DYNC2I2 (dynein 2 intermediate chain 2)
- DYNC2LI1 (dynein cytoplasmic 2 light intermediate chain 1)
- DYNLT2B (dynein light chain Tctex-type 2B)
- EVC (EvC ciliary complex subunit 1)
- EVC2 (EvC ciliary complex subunit 2)
- FUZ (fuzzy planar cell polarity protein)
- IFT140 (intraflagellar transport 140)
- IFT172 (intraflagellar transport 172)
- IFT52 (intraflagellar transport 52)
- IFT54 (intraflagellar transport 54)
- IFT80 (intraflagellar transport 80)
- KIAA0586 (KIAA0586)
- NEK1 (NIMA related kinase 1)
- TTC21B (tetratricopeptide repeat domain 21B)
- WDR35 (WD repeat domain 35)

Gene list: Majewski Syndrome
Link: https://www.disgenet.org/browser/0/1/0/C0024507
